Organism: Canis lupus familiaris
Source: Gene Ontology annotations
Aspect: biological process
Evidence codes: IEA electronic annotation

Genes annotated directly (1):
- PARP1 (poly(ADP-ribose) polymerase 1): involved in, IEA

Further genes annotated to more specific terms (1):
- ATP5IF1 (ATP synthase inhibitory factor subunit 1)

GO term: negative regulation of ATP biosynthetic process
Any process that stops, prevents or reduces the frequency, rate or extent of ATP biosynthetic process.
Identifier: GO:2001170
Synonyms: negative regulation of ATP anabolism; negative regulation of ATP biosynthesis; negative regulation of ATP formation; negative regulation of ATP synthesis
Parent terms: is a negative regulation of purine nucleotide biosynthetic process; is a negative regulation of ATP metabolic process; is a regulation of ATP biosynthetic process
Regulates: negatively regulates ATP biosynthetic process
Child terms with annotated genes: negative regulation of mitochondrial ATP synthesis coupled proton transport (1)
